Multiple adenomatous polyps
Homo sapiens, DisGeNET, all sources

UMLS: C0334294
Class: Neoplastic Process

Score below 0.1, mostly text-mined (43):
- APC (APC regulator of Wnt signaling pathway)
- HNF1A (HNF1 homeobox A)
- CTNNB1 (catenin beta 1)
- MUTYH (mutY DNA glycosylase)
- TP53 (tumor protein p53)
- ACTB (actin beta)
- KRAS (KRas proto-oncogene, GTPase)
- POLE (DNA polymerase epsilon, catalytic subunit)
- PTGS2 (prostaglandin-endoperoxide synthase 2)
- APCDD1 (APC down-regulated 1)
- ABO (ABO, alpha 1-3-N-acetylgalactosaminyltransferase and alpha 1-3-galactosyltransferase)
- ACR (acrosin)
- ATOH1 (atonal bHLH transcription factor 1)
- CYP1B1 (cytochrome P450 family 1 subfamily B member 1)
- EGF (epidermal growth factor)
- FH (fumarate hydratase)
- FHIT (fragile histidine triad diadenosine triphosphatase)
- HDAC2 (histone deacetylase 2)
- HRAS (HRas proto-oncogene, GTPase)
- KIT (KIT proto-oncogene, receptor tyrosine kinase)
- LRP5 (LDL receptor related protein 5)
- MEN1 (menin 1)
- MLH1 (mutL homolog 1)
- MTHFR (methylenetetrahydrofolate reductase)
- NRAS (NRAS proto-oncogene, GTPase)
- PIK3CA (phosphatidylinositol-4,5-bisphosphate 3-kinase catalytic subunit alpha)
- POLD1 (DNA polymerase delta 1, catalytic subunit)
- PTEN (phosphatase and tensin homolog)
- TCF7 (transcription factor 7)
- TP73 (tumor protein p73)
- VEGFA (vascular endothelial growth factor A)
- RASSF7 (Ras association domain family member 7)
- AXIN2 (axin 2)
- PTGES (prostaglandin E synthase)
- APC2 (APC regulator of Wnt signaling pathway 2)
- RASSF1 (Ras association domain family member 1)
- DKK2 (dickkopf Wnt signaling pathway inhibitor 2)
- PDE11A (phosphodiesterase 11A)
- UGT1A3 (UDP glucuronosyltransferase family 1 member A3)
- CDC73 (cell division cycle 73)
- FENDRR (FOXF1 adjacent non-coding developmental regulatory RNA)
- MIR106A (microRNA 106a)
- MIR18B (microRNA 18b)
